transcription factor TFIIIB complex
Xenopus laevis, Gene Ontology annotations

A transcription factor complex that is involved in regulating transcription from RNA polymerase III (Pol III) promoters. TFIIIB contains the TATA-binding protein (TBP) and two Pol III-specific proteins, B'' and BRF.

Identifier: GO:0000126
Parent terms: is a RNA polymerase III transcription regulator complex
Aspect: cellular component
Evidence codes: ISS sequence or structural similarity

Genes annotated directly (1):
- brf2.S (BRF2 general transcription factor IIIB subunit S homeolog): part of, ISS
